TPI1 (Saccharomyces cerevisiae): relations recorded in curated interaction databases

TPI1 interacts with ACO1 (IntAct) [PMID 22034500]; ADH2 (IntAct) [PMID 22034500]; ADH3 (IntAct) [PMID 22034500]; BAT1 (IntAct) [PMID 22034500]; BAT2 (IntAct) [PMID 22034500]; CCT3 (IntAct) [PMID 19536198]; CDC123 (IntAct) [PMID 16429126]; DSN1 (IntAct) [PMID 14690591]; ENO1 (IntAct) [PMID 22034500]; ENO2 (IntAct) [PMID 16429126]; HEM1 (IntAct) [PMID 22034500]; IDH1 (IntAct) [PMID 22034500]; IDH2 (IntAct) [PMID 22034500]; LEU1 (IntAct) [PMID 22034500]; LSM1 (BioGRID) [PMID 23222640]; MCM7 (BioGRID) [PMID 25172955]; MDH1 (IntAct) [PMID 22034500]; MRM1 (IntAct) [PMID 22034500]; MRP1 (IntAct) [PMID 22034500]; MRPL15 (IntAct) [PMID 22034500]; MRPL17 (IntAct) [PMID 22034500]; MRPL23 (IntAct) [PMID 22034500]; MRPL28 (IntAct) [PMID 22034500]; MRPL3 (IntAct) [PMID 22034500]; MRPL35 (IntAct) [PMID 22034500].
TPI1 interacts with MRPL49 (IntAct) [PMID 22034500]; MRPL51 (IntAct) [PMID 22034500]; MRPS35 (IntAct) [PMID 22034500]; MRPS9 (IntAct) [PMID 22034500]; NAB2 (BioGRID) [PMID 19840948]; NRD1 (BioGRID) [PMID 22028667]; PGK1 (IntAct) [PMID 16429126, 22034500]; RPL13A (IntAct) [PMID 22034500]; RPL32 (IntAct) [PMID 22034500]; RPS5 (IntAct) [PMID 22034500]; SDH1 (IntAct) [PMID 22034500]; SEN1 (BioGRID) [PMID 22028667]; SSA1 (IntAct) [PMID 19536198, 23217712]; SSA2 (IntAct) [PMID 19536198, 22034500]; TIF1 (IntAct) [PMID 22034500]; TOM1 (BioGRID) [PMID 27552055]; TPM1 (BioGRID) [PMID 18982060].